GO term: 3-phosphoinositide-dependent protein kinase binding
Species: Mus musculus
Database: Gene Ontology annotations
Description: Binding to a 3-phosphoinositide-dependent protein kinase.
Identifier: GO:0043423
Synonyms: phosphatidylinositol-3-phosphate-dependent protein kinase binding
Parent terms: is a protein kinase binding
Aspect: molecular function
Evidence codes: ISO sequence orthology

Genes annotated directly (3):
- Insr (insulin receptor): enables, ISO
- Ptk2b (PTK2 protein tyrosine kinase 2 beta): enables, ISO
- Sgk1 (serum/glucocorticoid regulated kinase 1): enables, ISO
